# NONMMUG024005

Organism: Mus musculus
Source: miEAA, NPInter mature

microRNAs (4):
- mmu-miR-128-3p
- mmu-miR-6539
- mmu-miR-682
- mmu-miR-802-5p
